regulation of axon guidance
Homo sapiens, Harmonizome dataset GO Biological Process Annotations 2015

Any process that modulates the frequency, rate or extent of axon guidance. (Gene Ontology, GO_1902667)

Link: http://amigo.geneontology.org/amigo/term/GO:1902667
Set type: biological process

Genes (17):
VEGFA, WNT3, NRP1, SEMA3F, SLIT1, SEMA5A, PLXNA4, WNT5A, WNT3A, BMPR2, PLXNA3, SLIT2, SEMA3A, DSCAM, PTPRO, MEGF8, CXCL12
